Organism: Homo sapiens
Source: Harmonizome dataset InterPro Predicted Protein Domain Annotations
Set type: protein domain
Association: protein-protein domain associations by sequence similarity to domain signatures
Measurement: association by computational motif search

Genes (7):
MRTFA, MRTFB, MYOCD, PHACTR1, PHACTR2, PHACTR3, PHACTR4

Set: RPEL repeat
Link: https://www.ebi.ac.uk/interpro/entry/IPR004018
